Organism: Homo sapiens
Source: Harmonizome
Significance values for all gene-SNP pairs testing likelihood that SNP affects gene expression

MIIP, KIAA2013 (chr1_11986006_G_T_b38; SNP on Chromosome 1 (Genotype Tissue Expression, rs2336384))
GSAP (chr7_77397143_G_A_b38; SNP on Chromosome 7 (Genotype Tissue Expression, rs2286156))
C19orf81 (chr19_50657130_C_T_b38; SNP on Chromosome 19 (Genotype Tissue Expression, rs55785806))
EPDR1 (chr7_37895071_A_G_b38; SNP on Chromosome 7 (Genotype Tissue Expression, rs7807193))
GOLGA8N (chr15_32608522_T_C_b38; SNP on Chromosome 15 (Genotype Tissue Expression, rs9744195))
VPS53 (chr17_707786_C_A_b38; SNP on Chromosome 17 (Genotype Tissue Expression, rs4968101))
BAIAP2L1 (chr7_98316987_C_CT_b38; SNP on Chromosome 7 (Genotype Tissue Expression, rs34785619))
LDHC (chr11_18410643_T_C_b38; SNP on Chromosome 11 (Genotype Tissue Expression, rs58655904))
TXNL4A (chr18_79987542_T_C_b38; SNP on Chromosome 18 (Genotype Tissue Expression, rs7235319))
LGALS9 (chr17_27630899_C_T_b38; SNP on Chromosome 17 (Genotype Tissue Expression, rs34759944))
PCDHB11 (chr18_50879109_C_T_b38; SNP on Chromosome 18 (Genotype Tissue Expression, rs1510396))
CPNE3 (chr8_86490903_C_A_b38; SNP on Chromosome 8 (Genotype Tissue Expression, rs7817738))
CACNA1H (chr16_1202441_T_C_b38; SNP on Chromosome 16 (Genotype Tissue Expression, rs4984636))
SRRD, HPS4 (chr22_26469272_T_C_b38; SNP on Chromosome 22 (Genotype Tissue Expression, rs1023496))
FAHD1 (chr16_1861479_T_C_b38; SNP on Chromosome 16 (Genotype Tissue Expression, rs366606))
METTL22 (chr16_8622271_A_G_b38; SNP on Chromosome 16 (Genotype Tissue Expression, rs72766456))
CYP51A1 (chr7_92149703_A_G_b38; SNP on Chromosome 7 (Genotype Tissue Expression, rs13230837))
RNASET2 (chr6_166985464_C_T_b38; SNP on Chromosome 6 (Genotype Tissue Expression, rs408087))
ARL4D (chr17_43386453_G_C_b38; SNP on Chromosome 17 (Genotype Tissue Expression, rs6503369))
ANTXR2 (chr4_80070271_A_G_b38; SNP on Chromosome 4 (Genotype Tissue Expression, rs17509802))
ERP27 (chr12_14920897_G_C_b38; SNP on Chromosome 12 (Genotype Tissue Expression, rs2445382))
SLC29A1 (chr6_44197058_T_C_b38; SNP on Chromosome 6 (Genotype Tissue Expression, rs59434918))
MTAP (chr9_21809078_T_A_b38; SNP on Chromosome 9 (Genotype Tissue Expression, rs10965145))
CDRT15 (chr17_14033728_A_ATACCC_b38; SNP on Chromosome 17 (Genotype Tissue Expression, rs57346749))
NME6 (chr3_48337010_G_A_b38; SNP on Chromosome 3 (Genotype Tissue Expression, rs11716848))
TXNDC16 (chr14_52551759_T_C_b38; SNP on Chromosome 14 (Genotype Tissue Expression, rs117460591))
CBY1, FAM227A (chr22_38657752_G_C_b38; SNP on Chromosome 22 (Genotype Tissue Expression, rs5757212))
DEF8 (chr16_89949820_C_G_b38; SNP on Chromosome 16 (Genotype Tissue Expression, rs62052222))
TYW1B (chr7_72744727_T_C_b38; SNP on Chromosome 7 (Genotype Tissue Expression, rs2272090))
ZNF266 (chr19_9417109_GC_G_b38; SNP on Chromosome 19 (Genotype Tissue Expression, rs113421203))

Collection: GTEx eQTL 2025
